# TG(24:1(15Z)/20:3(5Z,8Z,11Z)/18:3(6Z,9Z,12Z))

Organism: Homo sapiens
Source: Harmonizome dataset HMDB Metabolites of Enzymes
Set type: metabolite
Association: protein-metabolite associations by manual literature curation
Measurement: association by literature curation

Genes (34):
- APOA1 (apolipoprotein A1)
- APOA4 (apolipoprotein A4)
- APOA5 (apolipoprotein A5)
- APOB (apolipoprotein B)
- APOC3 (apolipoprotein C3)
- APOE (apolipoprotein E)
- CD36 (CD36 molecule (CD36 blood group))
- CEL (carboxyl ester lipase)
- CES1 (carboxylesterase 1)
- CETP (cholesteryl ester transfer protein)
- CPT1A (carnitine palmitoyltransferase 1A)
- CPT1B (carnitine palmitoyltransferase 1B)
- CPT2 (carnitine palmitoyltransferase 2)
- DGAT1 (diacylglycerol O-acyltransferase 1)
- DGAT2 (diacylglycerol O-acyltransferase 2)
- LIPA (lipase A, lysosomal acid type)
- LIPC (lipase C, hepatic type)
- LIPE (lipase E, hormone sensitive type)
- LIPF (lipase F, gastric type)
- LIPG (lipase G, endothelial type)
- LPL (lipoprotein lipase)
- MGLL (monoglyceride lipase)
- MOGAT1 (monoacylglycerol O-acyltransferase 1)
- MOGAT2 (monoacylglycerol O-acyltransferase 2)
- MOGAT3 (monoacylglycerol O-acyltransferase 3)
- MTTP (microsomal triglyceride transfer protein)
- P4HB (prolyl 4-hydroxylase subunit beta)
- PLB1 (phospholipase B1)
- PNLIP (pancreatic lipase)
- PNLIPRP1 (pancreatic lipase related protein 1)
- PNLIPRP2 (pancreatic lipase related protein 2 (gene/pseudogene))
- PNPLA3 (patatin like domain 3, 1-acylglycerol-3-phosphate O-acyltransferase)
- PNPLA4 (patatin like domain 4, phospholipase and triacylglycerol lipase)
- SLC27A1 (solute carrier family 27 member 1)

Link: http://www.hmdb.ca/metabolites/HMDB52111
